fatty acid synthase complex
Saccharomyces cerevisiae S288C, Gene Ontology annotations

A multienzyme complex that catalyses the synthesis of fatty acids from acetyl CoA.

Identifier: GO:0005835
Synonyms: cytosolic FAS complex; cytosolic fatty acid synthase complex; cytosolic type I FAS complex; cytosolic type I fatty acid synthase complex; FAS complex; fatty acid synthetase complex
Parent terms: is a intracellular protein-containing complex; is a catalytic complex
Aspect: cellular component
Evidence codes: IBA biological aspect of ancestor; IDA direct assay; IEA electronic annotation; IPI physical interaction

Genes annotated directly (3):
- FAS1 (tetrafunctional fatty acid synthase subunit FAS1): part of, IPI PMID:18725634; IDA PMID:65153; IEA; IBA
- FAS2 (trifunctional fatty acid synthase subunit FAS2): part of, IPI PMID:18725634; IDA PMID:65153; IEA
- TMA17 (Tma17p): is active in, IDA PMID:32160528
